Organism: Xenopus laevis
Source: Alliance of Genome Resources disease annotations
Evidence codes: IEA electronic annotation

Associated genes (2):
- evc.L (EvC ciliary complex subunit 1 L homeolog): implicated via orthology, IEA based on EVC (Hsa)
- evc2.L (Ellis van Creveld syndrome 2 L homeolog): implicated via orthology, IEA based on EVC2 (Hsa)

Disease: Weyers acrofacial dysostosis
An acrofacial dysostosis characterized by dental anomalies, nail dystrophy, postaxial polydactyly, and mild short stature that has material basis in heterozygous mutation in the genes EVC2 or EVC on chromosome 4p16.2.
Identifier: DOID:0111571
Synonyms: acrodental dysostosis of Weyers; acrofacial dysostosis of Weyers; acrofacial dysostosis, Weyers type; Curry Hall syndrome; WAD; Weyers acrodental dysostosis
Parent terms: is a autosomal dominant disease; is a acrofacial dysostosis; is a Congenital Limb Deformities; is a Multiple Abnormalities; is a Tooth Abnormalities
